Gene list: LINC01888
Species: Homo sapiens
Database: Enrichr library lncHUB lncRNA Co-Expression
Set type: genes whose expression correlates most with the named gene across public RNA-seq samples
Resource: https://amp.pharm.mssm.edu/lnchub/

Genes (100):
- NFAM1 (NFAT activating protein with ITAM motif 1)
- GMIP (GEM interacting protein)
- ATP8B4 (ATPase phospholipid transporting 8B4 (putative))
- PRSS57 (serine protease 57)
- VAV1 (vav guanine nucleotide exchange factor 1)
- LYL1 (LYL1 basic helix-loop-helix family member)
- FLI1 (Fli-1 proto-oncogene, ETS transcription factor)
- PLEK (pleckstrin)
- FUT7 (fucosyltransferase 7)
- CFP (complement factor properdin)
- MYO1G (myosin IG)
- S1PR4 (sphingosine-1-phosphate receptor 4)
- ARRDC5 (arrestin domain containing 5)
- BTK (Bruton tyrosine kinase)
- ARL11 (ARF like GTPase 11)
- SRGN (serglycin)
- NFE2 (nuclear factor, erythroid 2)
- SIRPB2 (signal regulatory protein beta 2)
- WAS (WASP actin nucleation promoting factor)
- SYNE3 (spectrin repeat containing nuclear envelope family member 3)
- ATG16L2 (autophagy related 16 like 2)
- LAPTM5 (lysosomal protein transmembrane 5)
- DOCK2 (dedicator of cytokinesis 2)
- TIPE2 (TNF alpha induced protein 8 like 2)
- NCF4 (neutrophil cytosolic factor 4)
- CD53 (CD53 molecule)
- C11orf21 (chromosome 11 open reading frame 21)
- PRAM1 (PML-RARA regulated adaptor molecule 1)
- BIN2 (bridging integrator 2)
- MILR1 (mast cell immunoglobulin like receptor 1)
- DENND3 (DENN domain containing 3)
- CLEC12A (C-type lectin domain family 12 member A)
- RASGRP2 (RAS guanyl releasing protein 2)
- FMNL1 (formin like 1)
- CD33 (CD33 molecule)
- LST1 (leukocyte specific transcript 1)
- RAB44 (RAB44, member RAS oncogene family)
- P2RY8 (P2Y receptor family member 8)
- CD300LF (CD300 molecule like family member f)
- AOAH (acyloxyacyl hydrolase)
- DOK3 (docking protein 3)
- CCDC200 (coiled-coil domain containing 200)
- RASGRP4 (RAS guanyl releasing protein 4)
- EAF2 (ELL associated factor 2)
- PEAK3 (PEAK family member 3)
- ADGRE2 (adhesion G protein-coupled receptor E2)
- PIK3CG (phosphatidylinositol-4,5-bisphosphate 3-kinase catalytic subunit gamma)
- RASSF1 (Ras association domain family member 1)
- IL17RA (interleukin 17 receptor A)
- PIK3R6 (phosphoinositide-3-kinase regulatory subunit 6)
- PARVG (parvin gamma)
- RAB37 (RAB37, member RAS oncogene family)
- HSH2D (hematopoietic SH2 domain containing)
- ARHGAP9 (Rho GTPase activating protein 9)
- DPEP2 (dipeptidase 2)
- ZC3H12D (zinc finger CCCH-type containing 12D)
- RASAL3 (RAS protein activator like 3)
- SPN (sialophorin)
- POU2F2 (POU class 2 homeobox 2)
- ARHGAP30 (Rho GTPase activating protein 30)
- MNDA (myeloid cell nuclear differentiation antigen)
- NLRP3 (NLR family pyrin domain containing 3)
- GAB3 (GRB2 associated binding protein 3)
- TMEM71 (transmembrane protein 71)
- CD180 (CD180 molecule)
- NCF1 (neutrophil cytosolic factor 1)
- DOCK8 (dedicator of cytokinesis 8)
- RGS18 (regulator of G protein signaling 18)
- LINGO3 (leucine rich repeat and Ig domain containing 3)
- MAP4K1 (mitogen-activated protein kinase kinase kinase kinase 1)
- EVI2B (ecotropic viral integration site 2B)
- FERMT3 (FERM domain containing kindlin 3)
- S100Z (S100 calcium binding protein Z)
- RAC2 (Rac family small GTPase 2)
- LAT2 (linker for activation of T cells family member 2)
- FES (FES proto-oncogene, tyrosine kinase)
- SASH3 (SAM and SH3 domain containing 3)
- NFKBID (NFKB inhibitor delta)
- CSF3R (colony stimulating factor 3 receptor)
- PTPN6 (protein tyrosine phosphatase non-receptor type 6)
- GAPT (GRB2 binding adaptor protein, transmembrane)
- AKNA (AT-hook transcription factor)
- P2RX1 (purinergic receptor P2X 1)
- C16orf54 (chromosome 16 open reading frame 54)
- C19orf38 (chromosome 19 open reading frame 38)
- ARHGAP25 (Rho GTPase activating protein 25)
- INPP5D (inositol polyphosphate-5-phosphatase D)
- IKZF1 (IKAROS family zinc finger 1)
- NCKAP1L (NCK associated protein 1 like)
- WDFY4 (WDFY family member 4)
- JAK3 (Janus kinase 3)
- SPI1 (Spi-1 proto-oncogene)
- CORO1A (coronin 1A)
- PLCB2 (phospholipase C beta 2)
- SNX20 (sorting nexin 20)
- MYO1F (myosin IF)
- LCP1 (lymphocyte cytosolic protein 1)
- LAIR1 (leukocyte associated immunoglobulin like receptor 1)
- CNTRL (centriolin)
- FLT3 (fms related receptor tyrosine kinase 3)
